Organism: Homo sapiens
Source: Harmonizome dataset GO Biological Process Annotations 2025
Set type: biological process
Association: gene-biological process associations from curated gene annotations
Measurement: association by literature curation

Genes (3):
- COBL (cordon-bleu WH2 repeat protein)
- PPP1R35 (protein phosphatase 1 regulatory subunit 35)
- STIL (STIL centriolar assembly protein)

Gene set: notochord development
The process whose specific outcome is the progression of the notochord over time, from its formation to the mature structure. The notochord is a mesoderm-derived structure located ventral of the developing nerve cord. In vertebrates, the notochord serves as a core around which other mesodermal cells form the vertebrae. In the most primitive chordates, which lack vertebrae, the notochord persists as a substitute for a vertebral column. (Gene Ontology, GO_0030903)
Link: http://amigo.geneontology.org/amigo/term/GO:0030903
